ZNF70 (zinc finger protein 70)
Homo sapiens, ChEA3 tissue library, cervix

Content: genes co-expressed with the factor in samples of this tissue

Co-expressed genes (300):
HNRNPA1P54, SSTR2, ZBTB8B, PGBD4, ZNF101, CCDC27, ZDHHC15, MTHFD2P1, PCDHB1, DCUN1D3, ZNF506, TIPE3, HMGB1P39, MYOG, SEC14L6, BCDIN3D, AP006285.1, AP006285.2, SLC36A2, CRX, RNASEH2B, RP4-701O16.5, ZNF268, FCGR2A, SLC19A3,
LGI1, RNF125, SYT5, LMOD3, GRAMD4P3, AL354828.1, TCEANC2, ZNF320, ZNF397, EIF1AY, TMEM116, SFTPB, GFOD2, ZNF321P, PCDH11X, TMEM67, MPP4, FUT2, SULT1A1, NKAP, GABPB2, RPL21P122, RP11-473P24.2, ZNF652, LRRC25,
RP11-93O17.2, C10orf67, PLCE1, GPATCH2, DRC8, TTC39C, KIAA1210, FAM161A, HNRNPA1P40, ZNF492, CA5A, TAF8, FGF18, KAT7, RPSAP46, PLA2G4D, GDPGP1, KCNH6, HELB, OR13C4, TIMM50, RP3-431P23.2, PARD6B, RPLP0P2, AC004062.2,
AC005255.6, BMP15, KRTAP9-9, OR2AJ1, OR2M1P, OR4D10, OR52S1P, OR52Z1, OR5AS1, OR6Y1, REG1CP, RP11-1081L13.5, RP11-432M8.20, RP11-736K12.1, RP11-74D3.2, RPL7AP72, SIGLEC31P, TMEM41B, PCSK2, RAD51C, AC079907.1, OR7E5P, OR8X1P, PPBPP1, RP1-276J11.3,
RP11-453N3.7, RP11-757O6.7, RP11-962G15.2, RP11-98H4.1, RP4-562D20.2, SNX3P1Y, YPEL5P3, ZNF114P1, RP11-688D15.2, TNFRSF13C, CHRNB4, RP11-490D19.11, IGLV10-67, RP11-719N22.1, RP11-813N20.2, OPA3, AC112220.2, AC135999.2, CRYGEP, CTD-2020P22.1, CYP2C61P, EEF1A1P37, FAM166AP5, FGFR3P1, FTH1P14,
GPN3P1, HAUS1P3, HNRNPDLP1, IGLC4, KRTAP10-9, KRTAP27-1, LARP7P1, LCE3B, LCE6A, LRRC30, MAGEA13P, MAGEB4, MED28P5, MTND6P13, NIP7P1, OR10G7, OR10J8P, OR14A16, OR2AI1P, OR4A15, OR4A43P, OR4A9P, OR4C2P, OR4E2, OR51A3P,
OR51G1, OR56A3, OR5BN2P, OR6C66P, OR6K2, OR6K3, OR6K5P, OR6R1P, OR6U2P, PRAMEF9, PRSS58, RAC1P8, RP1-52J10.9, RP11-102D18.1, RP11-1082I11.2, RP11-109E12.4, RP11-111A24.1, RP11-134C1.1, RP11-163O19.1, RP11-169E6.3, RP11-219H23.2, RP11-279O22.1, RP11-347H15.1, RP11-357E16.1, RP11-366M4.8,
RP11-432M8.21, RP11-448N11.1, RP11-476I15.6, RP11-552J9.6, RP11-56P9.4, RP11-598D12.1, RP11-632K21.7, RP11-701P16.3, RP11-713P14.1, RP11-715G15.2, RP4-552O12.1, RP5-1136G13.1, SLC20A1P3, STARP1, TRIM60P16, USP17L12, USP17L19, WARS2P1, RP11-696N14.3, DUSP28, RPL21P38, AC003958.6, AF146191.8, AQP7P5, CYCSP33,
IGLVVI-25-1, MTND4LP20, RNF19BPY, RP11-344N17.6, RP4-630C24.1, ABHD17AP9, AGGF1P4, AL050303.12, AP006288.1, BNIP3P6, CH17-184J24.5, CH17-60O17.4, EI24P1, ELL2P4, FAM218BP, FTLP16, GSTA12P, GZMOP, HNRNPDP2, JCHAINP1, IGLVIV-53, IL25, KIR3DL1, KRTAP10-11, KRTAP8-1,
MARK2P10, MRPL57P6, MS4A13, MTCO3P41, MTND4LP31, MTND4P18, NANOGP3, OR4A5, OR4A50P, OR4C13, OR4K5, OR4R2P, OR51N1P, OR52E1, OR5AK3P, OR5D17P, OR5I1, OR5M13P, OR9K2, RARRES2P3, RARRES2P7, RP1-21P18.1, RP1-57E3.1, RP11-104C4.2, RP11-167P23.2,
RP11-179G8.1, RP11-192B18.1, RP11-21C4.5, RP11-272M24.2, RP11-313I2.6, RP11-321E2.11, RP11-323K10.1, RP11-368M16.8, RP11-390F10.3, RP11-408E1.1, RP11-40H19.1, RP11-497J7.1, RP11-541H12.1, RP11-560L11.1, RP11-569H17.1, RP11-56P9.6, RP11-56P9.8, RP11-707M1.9, RP11-93B21.1, RP11-97F8.1, RP13-147D17.1, RP3-437C15.2, RP4-801G22.2, RP5-926E3.1, RP6-60B16.1,
RPEP5, RPS14P7, TRAV8-7, TRIM51CP, UBA52P9, UBE2V1P11, VN1R33P, VN1R68P, AL031601.4, AC005008.3, OR7A11P, OR7A18P, OR8K5, RP1-139G21.4, RP11-208C17.4, RP11-266I3.7, RP11-428G5.6, RP11-74M13.3, RP11-983G14.2, RPL30P1, MTND2P18, OR5J1P, RNASE12, RP11-505K1.1, ILKAP
